GO term: regulation of dauer entry
Species: Caenorhabditis elegans
Database: Gene Ontology annotations
Description: Any process that modulates the frequency, rate or extent of dauer entry.
Identifier: GO:1905909
Synonyms: regulation of nematode entry into dormancy
Parent terms: is a regulation of dauer larval development
Regulates: regulates dauer entry
Child terms with annotated genes: negative regulation of dauer entry (9); positive regulation of dauer entry (3)
Aspect: biological process
Evidence codes: IGI genetic interaction; IMP mutant phenotype; NAS non-traceable author statement

Genes annotated directly (9):
- daf-16 (Forkhead box protein O): involved in, IGI with daf-2 PMID:21531333; IGI with daf-2 PMID:24671950; IGI with daf-28 PMID:24671950
- daf-2 (Insulin-like receptor subunit beta;Protein kinase domain-containing protein;receptor protein-tyrosine kinase): involved in, IGI with daf-16, prmt-1 PMID:21531333; IGI with daf-16 PMID:24671950
- daf-28 (uncharacterized protein): involved in, IGI with ins-18, ins-18, ins-1, ins-1 PMID:24671950; IGI with daf-16 PMID:24671950; IMP PMID:24671950
- daf-37 (G-protein coupled receptor daf-37): involved in, NAS PMID:22665789
- daf-38 (G-protein coupled receptor daf-38): involved in, NAS PMID:22665789
- fbxl-1 (F-box/LRR-repeat protein fbxl-1): involved in, IMP PMID:30460068
- ins-18 (INSulin related): involved in, IGI with ins-1, daf-28 PMID:24671950; IGI with daf-28 PMID:24671950
- prmt-1 (Protein arginine N-methyltransferase 1): involved in, IGI with daf-2 PMID:21531333
- unc-10 (Rab-3-interacting molecule unc-10): involved in, IMP PMID:30460068

Complexes and other annotated entities (1):
- daf-37-daf-38 complex: involved in, NAS PMID:22665789

Further genes annotated to more specific terms (10):
- hsf-1 (Heat shock transcription factor hsf-1)
- daf-7 (Dauer larva development regulatory growth factor daf-7)
- egl-3 (Neuroendocrine convertase 2)
- ins-3 (putative insulin-like peptide beta-type 3)
- ins-2 (putative insulin-like peptide beta-type 2)
- kpc-1 (Furin-like protease kpc-1)
- crh-2 (CREB homolog crh-2)
- ins-4 (putative insulin-like peptide beta-type 1)
- ins-6 (putative insulin-like peptide beta-type 5)
- pqm-1 (Zinc finger transcription factor pqm-1)
